GO term: phosphatidate phosphatase activity
Species: Bos taurus
Database: Gene Ontology annotations
Description: Catalysis of the reaction: a 1,2-diacylglycerol 3-phosphate + H2O = a 1,2-diacyl-sn-glycerol + phosphate.
Identifier: GO:0008195
Synonyms: phosphatidate phosphohydrolase activity
Parent terms: is a lipid phosphatase activity
Aspect: molecular function
Evidence codes: IBA biological aspect of ancestor; IEA electronic annotation; ISS sequence or structural similarity

Genes annotated directly (5):
- PLPP5 (phospholipid phosphatase 5): enables, IEA; IBA
- PLPP3 (phospholipid phosphatase 3): enables, IEA; ISS; IBA
- PLPP4 (phospholipid phosphatase 4): enables, IEA; IBA
- PLPP2 (phospholipid phosphatase 2): enables, IEA; ISS; IBA
- LPIN3 (lipin 3): enables, IEA; IBA

Genes annotated directly: enables, IBA (5):
- LOC101905992 (phospholipid phosphatase 3)
- PLPPR1 (phospholipid phosphatase related 1)
- PLPPR2 (phospholipid phosphatase related 2)
- PLPPR4 (phospholipid phosphatase related 4)
- PLPPR5 (phospholipid phosphatase related 5)

Genes annotated directly: enables, IEA (4):
- PLPP1 (phospholipid phosphatase 1)
- LPIN1 (lipin 1)
- LPIN2 (lipin 2)
- PLPP6 (phospholipid phosphatase 6)
